HEARING LOSS
Homo sapiens, Enrichr library ClinVar 2025

Set type: genes associated with a disease
Resource: https://www.ncbi.nlm.nih.gov/clinvar/

Genes (63):
- ELMOD3 (ELMO domain containing 3)
- BDP1 (BDP1 general transcription factor IIIB subunit)
- ADGRV1 (adhesion G protein-coupled receptor V1)
- COL11A1 (collagen type XI alpha 1 chain)
- PTPRQ (protein tyrosine phosphatase receptor type Q)
- ILDR1 (immunoglobulin like domain containing receptor 1)
- PDZD7 (PDZ domain containing 7)
- EPS8 (EGFR pathway substrate 8, signaling adaptor)
- EPS8L2 (EPS8 signaling adaptor L2)
- TRRAP (transformation/transcription domain associated protein)
- MYO3A (myosin IIIA)
- MYO6 (myosin VI)
- GPSM2 (G protein signaling modulator 2)
- SLC44A4 (solute carrier family 44 member 4)
- ATP2B4 (ATPase plasma membrane Ca2+ transporting 4)
- MPZL2 (myelin protein zero like 2)
- PRKRA (protein activator of interferon induced protein kinase EIF2AK2)
- MAP1B (microtubule associated protein 1B)
- TMPRSS3 (transmembrane serine protease 3)
- CABP2 (calcium binding protein 2)
- MYO7A (myosin VIIA)
- ESRP1 (epithelial splicing regulatory protein 1)
- TMC1 (transmembrane channel like 1)
- OTOA (otoancorin)
- ATP7B (ATPase copper transporting beta)
- TMIE (transmembrane inner ear)
- KARS1 (lysyl-tRNA synthetase 1)
- TECTA (tectorin alpha)
- TMEM132E (transmembrane protein 132E)
- COCH (cochlin)
- SLC26A4 (solute carrier family 26 member 4)
- SPNS2 (SPNS lysolipid transporter 2, sphingosine-1-phosphate)
- GREB1L (GREB1 like retinoic acid receptor coactivator)
- TRIOBP (TRIO and F-actin binding protein)
- LRTOMT (leucine rich transmembrane and O-methyltransferase domain containing)
- LOXHD1 (lipoxygenase homology PLAT domains 1)
- USH2A (usherin)
- BSND (barttin CLCNK type accessory subunit beta)
- CEACAM16 (CEA cell adhesion molecule 16, tectorial membrane component)
- MYO15A (myosin XVA)
- COL4A6 (collagen type IV alpha 6 chain)
- GJB2 (gap junction protein beta 2)
- PJVK (pejvakin)
- SFTPA2 (surfactant protein A2)
- SLC12A2 (solute carrier family 12 member 2)
- SCD5 (stearoyl-CoA desaturase 5)
- PLS1 (plastin 1)
- OTOF (otoferlin)
- WHRN (whirlin)
- CLRN2 (clarin 2)
- USH1C (USH1 protein network component harmonin)
- RDX (radixin)
- NARS2 (asparaginyl-tRNA synthetase 2, mitochondrial)
- PDE1C (phosphodiesterase 1C)
- CDH23 (cadherin related 23)
- OTOG (otogelin)
- LHFPL5 (LHFPL tetraspan subfamily member 5)
- AFG2B (AAA ATPase AFG2B)
- NLRP3 (NLR family pyrin domain containing 3)
- PRPS1L1 (phosphoribosyl pyrophosphate synthetase 1 like 1)
- DMXL2 (Dmx like 2)
- RORA (RAR related orphan receptor A)
- WBP2 (WW domain binding protein 2)
